# normal protein localization to nucleus during mitosis

Organism: Schizosaccharomyces pombe
Source: PomBase single-locus phenotype annotations

A cell phenotype observed in the vegetative growth phase of the life cycle in which the localization of a protein to the nucleus is normal (i.e. indistinguishable from wild type) during mitosis.

Genes whose perturbation gives this phenotype (3):
- cut3 (condensin complex SMC subunit Smc4): cut3-1-528 (partial_amino_acid_deletion, Not assayed or wild type, microscopy) PMID:10485849
- bub3 (mitotic spindle checkpoint WD repeat protein Bub3): bub3-RA,KA (amino_acid_mutation, Not assayed or wild type, microscopy) PMID:27618268
- bir1 (survivin Bir1): cut17-275 (amino_acid_mutation, Not assayed or wild type, microscopy) PMID:11554922

Identifier: FYPO:0004828
Synonyms: normal protein localisation to nucleus during mitosis; normal protein localization to nucleus during mitosis during vegetative growth; normal protein localization to nucleus during mitotic nuclear division
Parent terms: is a normal protein localization to nucleus during vegetative growth
